Organism: Candida tropicalis MYA-3404
Source: Gene Ontology annotations
Aspect: molecular function
Evidence codes: IEA electronic annotation

Genes annotated directly: enables, IEA (11):
CYP1 CTRG_00442 CTRG_03556 ESS1 RBP1 CTRG_00518 CPR3 CYP5 CTRG_04346 DUR1,2 CTRG_02126

GO term: peptidyl-prolyl cis-trans isomerase activity
Catalysis of the reaction: peptidyl-proline (omega=180) = peptidyl-proline (omega=0).
Identifier: GO:0003755
Synonyms: cis-trans proline isomerase activity
Parent terms: is a cis-trans isomerase activity; is a catalytic activity, acting on a protein
